microRNA set: microfibril assembly (GO:0160054)
Species: Mus musculus
Database: miEAA, GO Annotations indirect mature

microRNAs (10):
- mmu-miR-149-5p
- mmu-miR-329-3p
- mmu-miR-362-3p
- mmu-miR-466d-5p
- mmu-miR-466f
- mmu-miR-466f-5p
- mmu-miR-466i-3p
- mmu-miR-466i-5p
- mmu-miR-466k
- mmu-miR-466l-5p
